positive regulation of termination of RNA polymerase II transcription
Candida dubliniensis CD36, Gene Ontology annotations

Any process that activates or increases the frequency, rate or extent of termination of RNA polymerase II transcription.

Identifier: GO:1904595
Synonyms: positive regulation of RNA 3'-end formation by RNA polymerase II; positive regulation of RNA polymerase II transcription termination; positive regulation of transcription termination from Pol II promoter; positive regulation of transcription termination from RNA polymerase II promoter; up regulation of RNA 3'-end formation by RNA polymerase II; up regulation of RNA polymerase II transcription termination
Parent terms: is a positive regulation of termination of DNA-templated transcription; is a regulation of termination of RNA polymerase II transcription
Regulates: positively regulates termination of RNA polymerase II transcription
Aspect: biological process
Evidence codes: IEA electronic annotation

Genes annotated directly (1):
- GLC7 (type 1 serine/threonine-protein phosphatase catalytic subunit): acts upstream of or within, IEA
